# mRNA Editing: C to U Conversion

Organism: Homo sapiens
Source: Harmonizome dataset Reactome Pathways 2024
Set type: pathway
Association: protein-pathway associations from curated pathways
Measurement: association by literature curation

Genes (8):
APOBEC3C, A1CF, APOBEC3H, APOBEC3B, APOBEC3A, APOBEC2, APOBEC1, APOBEC4

Link: https://reactome.org/PathwayBrowser/#/R-HSA-72200
